Organism: Homo sapiens
Source: Orphanet rare diseases and associated genes

Associated genes (1):
- NOG (noggin): disease-causing germline mutation(s), PMID:11545688 PMID:21538686

Disease: Tarsal-carpal coalition syndrome
Tarsal-carpal coalition syndrome is characterised by fusion of the carpals, tarsals, and phalanges.
Identifier: ORPHA:1412
Parent terms: is a Syndrome with synostosis or other joint formation defect
